Set: abnormal axial skeleton morphology
Species: Homo sapiens
Database: Harmonizome dataset HPO Gene-Disease Associations
Description: An abnormality of the axial skeleton, which comprises the skull, the vertebral column, the ribs and the sternum. (Human Phenotype Ontology, HP_0009121)
Link: http://compbio.charite.de/hpoweb/showterm?id=HP:0009121
Set type: phenotype
Association: gene-phenotype associations by mapping disease genes to disease phenotypes
Measurement: association by data aggregation

Genes (1319):
A2ML1, AAAS, ABAT, ABCB7, ABCC6, ABCC8, ABCC9, ABCD3, ABCD4, ACADS, ACADSB, ACAN, ACE, ACO2, ACOX1, ACP5, ACSL4, ACTA1, ACTB, ACTG1, ACTG2, ACVR1, ADA, ADAMTS10, ADAMTS2,
ADAMTSL2, ADAR, ADAT3, ADK, ADSL, AGA, AGGF1, AGL, AGPAT2, AGRN, AGT, AGTR1, AHDC1, AHI1, AIFM1, AIMP1, AIP, AIPL1, AKT1, AKT3, ALDH18A1, ALDH3A2, ALDOA, ALG1, ALG13,
ALG3, ALMS1, ALPL, ALS2, ALX1, ALX3, ALX4, AMACR, AMER1, AMMECR1, AMPD2, ANK1, ANKH, ANKRD11, ANO5, ANTXR1, ANTXR2, AP1S2, AP3B1, AP4B1, AP4E1, AP4M1, AP4S1, APC, APTX,
AR, ARFGEF2, ARHGAP31, ARID1A, ARID1B, ARL13B, ARL6, ARNT2, ARSB, ARSL, ARVCF, ARX, ASAH1, ASNS, ASPA, ASPH, ASPM, ASPNAT, ASXL1, ATIC, ATL1, ATM, ATP10A, ATP6V0A2, ATP7A,
ATPAF2, ATR, ATRIP, ATRX, AUH, AXIN2, B3GALNT2, B3GALT6, B3GAT3, B3GLCT, B3GNT1, B4GALNT1, B4GALT1, B4GALT7, B9D1, B9D2, BAG3, BANF1, BAZ1B, BBIP1, BBS1, BBS10, BBS12, BBS2, BBS4,
BBS5, BBS7, BBS9, BCAP31, BCOR, BCR, BDNF, BICD2, BIN1, BLM, BLNK, BMP1, BMP15, BMP2, BMP4, BMPER, BMS1, BPNT2, BRAF, BRCA2, BRIP1, BRWD3, BSCL2, BTK, BUB1,
BUB1B, BUB3, C12orf57, C19orf12, C2CD3, CA2, CALR, CAMKMT, CANT1, CAPN3, CASK, CASR, CAV1, CAVIN1, CBL, CBS, CC2D2A, CCBE1, CCDC22, CCDC39, CCDC40, CCDC8, CCN6, CCND2, CD19,
CD79A, CD79B, CD81, CD96, CDC6, CDK5RAP2, CDKL5, CDKN1C, CDON, CDT1, CEP135, CEP152, CEP290, CEP41, CEP57, CEP63, CFAP298, CFI, CHD7, CHKB, CHL1, CHMP1A, CHN1, CHRM3, CHRNA1,
CHRNA7, CHRNB1, CHRND, CHRNE, CHRNG, CHST14, CHST3, CHUK, CILK1, CITED2, CLCF1, CLCN7, CLIC2, CLIP2, CLP1, CLPP, CNTN1, CNTN4, COG1, COG4, COG6, COL10A1, COL11A1, COL11A2, COL18A1,
COL1A1, COL1A2, COL27A1, COL2A1, COL3A1, COL4A1, COL5A1, COL5A2, COL6A1, COL6A2, COL6A3, COL9A1, COL9A2, COL9A3, COLEC11, COLQ, COMP, COMT, COQ9, COX15, COX4I2, COX7B, CPAP, CPLANE1, CPT2,
CR2, CRB1, CRBN, CREBBP, CRKL, CRLF1, CRPPA, CRTAP, CRX, CSF3R, CSPP1, CTC1, CTCF, CTDP1, CTLA4, CTNNB1, CTNND2, CTNS, CTSD, CTSK, CUL4B, CUL7, CYB5R3, CYBA, CYBB,
CYFIP1, CYP1B1, CYP21A2, CYP26B1, CYP27B1, CYP2R1, D2HGDH, DACT1, DAG1, DCHS1, DDHD1, DDR2, DDX11, DDX59, DEAF1, DES, DGUOK, DHCR24, DHCR7, DHFR, DHODH, DIS3L2, DKC1, DKK1, DLAT,
DLD, DLG3, DLL3, DLX3, DLX5, DMD, DMP1, DNA2, DNAAF1, DNAAF11, DNAAF19, DNAAF2, DNAAF3, DNAAF4, DNAAF5, DNAI1, DNAI2, DNAL1, DNM1L, DNM2, DNMT3A, DNMT3B, DOCK6, DOCK8, DOK7,
DOLK, DPAGT1, DPM1, DPM2, DPP6, DPYD, DPYS, DRC1, DRC2, DSE, DUOX2, DUOXA2, DUX4, DYM, DYNC1H1, DYNC2H1, DYNC2I1, DYNC2I2, DYRK1A, EBP, ECEL1, EDA, EDA2R, EDAR, EDARADD,
EDN1, EFEMP2, EFNB1, EFTUD2, EGR2, EHMT1, EIF2AK3, EIF2B1, EIF2B2, EIF2B3, EIF2B4, EIF2B5, EIF4A3, ELAC2, ELN, ELOVL4, ELP1, EMD, EMG1, EOGT, EP300, EPG5, EPHX1, ERBB3, ERCC1,
ERCC2, ERCC3, ERCC4, ERCC5, ERCC6, ERCC6L2, ERCC8, ERF, ERLIN2, ESCO2, ETFA, ETFB, ETFDH, EVC, EVC2, EXOSC3, EXT1, EXT2, EYA1, EZH2, FAM111A, FAM111B, FAM20A, FAM20C, FANCA,
FANCB, FANCC, FANCD2, FANCE, FANCF, FANCG, FANCI, FANCL, FANCM, FARS2, FAT4, FBLN5, FBN1, FBN2, FBXL4, FCGR3A, FERMT1, FGD1, FGD4, FGF10, FGF20, FGF23, FGF3, FGFR1, FGFR2,
FGFR3, FH, FHL1, FIG4, FKBP10, FKBP14, FKRP, FKTN, FLII, FLNA, FLNB, FLVCR1, FLVCR2, FMR1, FNBP4, FOS, FOXC1, FOXE1, FOXF1, FOXG1, FOXRED1, FRAS1, FREM1, FREM2, FRG1,
FSHR, FTO, FUCA1, FUZ, FXN, G6PC3, GABRD, GAD1, GALNS, GAN, GARS1, GATA1, GATA4, GATA5, GATA6, GBA1, GBA2, GCDH, GCH1, GCK, GDAP1, GDF1, GDF3, GDF5, GDF6,
GFAP, GFM1, GHR, GJA1, GJA5, GJB1, GJB3, GJB4, GJB6, GJC2, GK, GLB1, GLE1, GLI2, GLI3, GLYCTK, GMPPA, GMPPB, GNAI3, GNAQ, GNAS, GNE, GNPAT, GNPTAB, GNPTG,
GNS, GORAB, GOSR2, GP1BB, GPC3, GPC4, GPC6, GPSM2, GPX4, GRIA3, GRIP1, GSC, GTF2H5, GTF2I, GTF2IRD1, GUCY2D, GUSB, H19, HACD1, HARS2, HBA1, HBA2, HBB, HCCS, HCFC1,
HDAC4, HDAC6, HDAC8, HDAC9, HEPACAM, HERC2, HES7, HESX1, HEXB, HGD, HGSNAT, HHAT, HIBCH, HIC1, HIRA, HK1, HLA-B, HLA-DPB1, HMGA2, HMGB3, HNF1B, HOXA13, HOXB1, HOXD13, HPGD,
HRAS, HSD17B10, HSD17B4, HSPB8, HSPD1, HSPG2, HTRA1, HUWE1, HYCC1, HYDIN, HYLS1, IBA57, ICOS, IDH1, IDH2, IDS, IDUA, IER3IP1, IFIH1, IFITM5, IFT122, IFT140, IFT172, IFT27, IFT43,
IFT80, IGBP1, IGF1, IGF1R, IGF2, IGHM, IGLL1, IHH, IKBKG, IL11RA, IL12B, IL1RAPL1, IL1RN, IL21R, IL2RG, IMPDH1, INPP5E, INPPL1, INS, INSR, IQCB1, IRF6, IRX5, ITCH, ITGA7,
ITGA8, IYD, JAG1, JAK2, JAM3, KANSL1, KAT6B, KCNAB2, KCNE5, KCNJ1, KCNJ11, KCNJ13, KCNJ2, KCNJ8, KCNK9, KCNQ1OT1, KCNT1, KCTD1, KCTD7, KDM5C, KDM6A, KIF11, KIF1A, KIF22, KIF2A,
KIF5A, KIF5C, KIF7, KIFBP, KIT, KLHL41, KLLN, KMT2A, KMT2D, KNL1, KPTN, KRAS, L1CAM, L2HGDH, LAMA2, LAMB1, LARGE1, LARP7, LARS2, LBR, LCA5, LEMD3, LETM1, LFNG, LHX1,
LHX3, LHX4, LIAS, LIFR, LIG4, LIMK1, LINS1, LMNA, LMX1B, LRAT, LRBA, LRP2, LRP4, LRP5, LRPPRC, LRRC8A, LTBP3, LTBP4, LTC4S, LZTFL1, MAFB, MAMLD1, MAN1B1, MAN2B1, MAP2K1,
MAP2K2, MAPK1, MAPT, MARS2, MASP1, MATN3, MBD5, MBTPS2, MCM4, MCOLN1, MCPH1, MECP2, MED12, MED17, MEFV, MEGF10, MEGF8, MEIS2, MEOX1, MESP2, METTL23, MFN2, MGAT2, MGME1, MGP,
MID1, MIR17HG, MKKS, MKS1, MLC1, MLX, MMACHC, MMP13, MMP14, MMP2, MNX1, MOCS1, MOCS2, MOGS, MPC1, MPDZ, MPL, MPLKIP, MPST, MPZ, MRPS22, MS4A1, MSX1, MSX2, MT-CO1,
MT-CO2, MT-CO3, MT-ND1, MT-ND4, MT-ND5, MT-ND6, MT-TF, MT-TH, MT-TL1, MT-TQ, MT-TS1, MT-TS2, MT-TW, MTFMT, MTHFR, MTM1, MTMR2, MUSK, MVK, MYCN, MYD88, MYH3, MYH7, MYH8, MYL2,
NAA10, NAGLU, NALCN, NBAS, NBN, NCF1, NCF2, NCF4, NDE1, NDN, NDP, NDUFA1, NDUFA11, NDUFAF1, NDUFAF2, NDUFAF3, NDUFAF4, NDUFAF5, NDUFB3, NDUFB9, NDUFS1, NDUFS2, NDUFS3, NDUFS4, NDUFS6,
NDUFV1, NDUFV2, NEB, NECTIN1, NEK1, NELFA, NEU1, NEXMIF, NF1, NF2, NFIX, NFKB2, NFKBIA, NHEJ1, NHP2, NHS, NIN, NIPBL, NKX2-1, NKX2-5, NKX3-2, NLRP1, NLRP3, NME1, NME8,
NMNAT1, NOG, NOP10, NOTCH1, NOTCH2, NOTCH3, NPHP1, NPHP3, NPR2, NR5A1, NRAS, NRXN1, NSD1, NSD2, NSDHL, NSUN2, NT5E, NTNG1, NUBPL, OBSL1, OCA2, OCLN, OCRL, ODAD1, ODAD2,
OFD1, OPHN1, ORC1, ORC4, ORC6, OTX2, P3H1, PAFAH1B1, PAH, PAK3, PALB2, PAPSS2, PAX1, PAX2, PAX3, PAX6, PAX8, PAX9, PCNA, PCNT, PCYT1A, PDE11A, PDE4D, PDE6D, PDGFB,
PDGFRB, PDHA1, PDHX, PDSS1, PEPD, PEX1, PEX10, PEX11B, PEX12, PEX13, PEX14, PEX16, PEX19, PEX2, PEX26, PEX3, PEX5, PEX6, PEX7, PGAP2, PGAP3, PGM1, PGM3, PHC1, PHEX,
PHF21A, PHF6, PHF8, PHGDH, PIEZO2, PIGA, PIGL, PIGN, PIGO, PIGT, PIGV, PIK3CA, PIK3R1, PIK3R2, PITX1, PITX2, PKHD1, PLA2G6, PLCB4, PLEC, PLEKHG5, PLG, PLOD1, PLOD2, PLOD3,
PLP1, PMM2, PMP22, PNKP, PNP, PNPLA6, PNPO, POC1A, POLD1, POLE, POLG, POLR1C, POLR1D, POMGNT1, POMGNT2, POMK, POMT1, POMT2, POR, PORCN, POU1F1, PPIB, PPM1B, PPT1, PQBP1,
PRDM16, PRDM5, PREPL, PRKAR1A, PRKCD, PRKCSH, PROP1, PRPS1, PRRX1, PRTN3, PRX, PSAT1, PSMC3IP, PTCH1, PTCH2, PTDSS1, PTEN, PTF1A, PTH1R, PTHLH, PTPN11, PTPN22, PTS, PUF60, PUS1,
PYCR1, QARS, QDPR, RAB18, RAB23, RAB33B, RAB39B, RAB3GAP1, RAB3GAP2, RAB40AL, RAD21, RAD50, RAD51C, RAF1, RAG1, RAG2, RAI1, RAPSN, RARB, RARS2, RB1, RBBP8, RBCK1, RBM10, RBM28,
RBM8A, RBPJ, RD3, RDH12, RECQL4, RELN, REN, RET, RETREG1, RFC2, RIN2, RIPK4, RIT1, RMRP, RNASEH2A, RNASEH2B, RNASEH2C, RNASET2, RNF135, RNF168, RNF216, RNU4ATAC, ROBO3, ROR2, RPE65,
RPGR, RPGRIP1, RPGRIP1L, RPL5, RPS19, RPS6KA3, RSPH1, RSPH4A, RSPH9, RTEL1, RTTN, RUNX2, RXYLT1, RYR1, SALL1, SALL4, SAMHD1, SATB2, SBDS, SBF1, SBF2, SC5D, SCARB2, SCARF2, SCN1A,
SCN4A, SCN9A, SDCCAG8, SDHB, SDHC, SDHD, SEC23A, SEC63, SELENON, SEMA3E, SEMA5A, SEPSECS, SEPTIN9, SERPINF1, SERPINH1, SETBP1, SETD5, SETX, SF3B4, SGCA, SGCB, SGCD, SGCG, SGSH, SH2B1,
SH2B3, SH3BP2, SH3PXD2B, SH3TC2, SHANK3, SHH, SHOC2, SHOX, SIL1, SIM1, SIX1, SIX3, SIX5, SIX6, SKI, SKIC3, SLC12A6, SLC16A2, SLC17A5, SLC20A2, SLC25A1, SLC25A19, SLC25A22, SLC26A2, SLC26A4,
SLC29A3, SLC2A1, SLC2A10, SLC34A3, SLC35A2, SLC35A3, SLC35C1, SLC35D1, SLC39A13, SLC3A1, SLC52A2, SLC52A3, SLC5A5, SLC6A8, SLC9A6, SLCO2A1, SLCO5A1, SLX4, SMAD3, SMAD4, SMARCA2, SMARCA4, SMARCAL1, SMARCB1, SMARCE1,
SMC1A, SMC3, SMCHD1, SMOC1, SMS, SNAI2, SNAP29, SNIP1, SNRPN, SNX10, SNX3, SOS1, SOST, SOX10, SOX11, SOX2, SOX9, SP110, SP7, SPAG1, SPART, SPAST, SPATA7, SPEG, SPG7,
SPR, SPRED1, SPTAN1, SQSTM1, SRCAP, SRD5A3, ST3GAL5, STAC3, STAMBP, STAT3, STIL, STRA6, STRADA, STT3A, STT3B, STUB1, SUCLA2, SUFU, SULF1, SUMF1, SYN1, SYNGAP1, TAF2, TAFAZZIN, TAP1,
TAP2, TAPBP, TAT, TBC1D20, TBC1D24, TBC1D7, TBCE, TBL2, TBX1, TBX15, TBX2, TBX22, TBX3, TBX4, TBX5, TBX6, TBXAS1, TCF12, TCF3, TCF4, TCIRG1, TCOF1, TCTN1, TCTN2, TCTN3,
TECPR2, TERC, TERT, TET2, TFAP2A, TFAP2B, TG, TGFA, TGFB1, TGFB2, TGFB3, TGFBR1, TGFBR2, THOC6, THPO, THRA, THRB, TINF2, TMCO1, TMEM138, TMEM165, TMEM216, TMEM231, TMEM237, TMEM67,
TMEM70, TNFRSF11A, TNFRSF11B, TNFRSF13B, TNFRSF13C, TNFRSF1A, TNFSF11, TNFSF12, TNNI2, TNNT1, TNNT3, TNPO3, TNXB, TOR1A, TP53, TP63, TPI1, TPM2, TPM3, TPO, TRAF6, TRAPPC11, TRAPPC2, TRAPPC9, TREX1,
TRHR, TRIM32, TRIM37, TRIP11, TRMT10A, TRPS1, TRPV4, TSC1, TSC2, TSEN34, TSEN54, TSHB, TSHR, TTC21B, TTC8, TTI2, TTPA, TUBA1A, TUBA8, TUBB, TUBB2B, TUBB3, TUBB4A, TUBG1, TUBGCP6,
TUFM, TULP1, TWIST1, TWIST2, UBA1, UBB, UBE2A, UBE3A, UBE3B, UBR1, UFD1, UNC119, UPB1, UPF3B, UROS, USB1, VANGL1, VANGL2, VARS2, VCP, VDR, VIPAS39, VPS13B, VPS33B, VPS37A,
VPS53, VRK1, VSX1, VTI1A, WAS, WASHC5, WDPCP, WDR19, WDR35, WDR62, WDR81, WIPF1, WNK1, WNT1, WNT10A, WNT3, WNT3A, WNT5A, WNT7A, WRAP53, WRN, WT1, WWOX, XPA, XYLT1,
YARS2, YWHAE, ZBTB16, ZBTB18, ZBTB20, ZBTB24, ZC4H2, ZDHHC9, ZEB2, ZFPM2, ZIC2, ZIC3, ZMPSTE24, ZMYND10, ZNF335, ZNF423, ZNF469, ZNF592, ZSWIM6
